eif3i
Homo sapiens, Harmonizome dataset GeneRIF Biological Term Annotations

eukaryotic translation initiation factor 3, subunit I.  (NCBI Entrez Gene Database, 8668)

Set type: biological term
Association: gene-biological term associations from literature-supported statements describing functions of genes
Measurement: association by literature curation

Genes (8):
- EIF3I (eukaryotic translation initiation factor 3 subunit I)
- PTGS2 (prostaglandin-endoperoxide synthase 2)
- CCT4 (chaperonin containing TCP1 subunit 4)
- MTOR (mechanistic target of rapamycin kinase)
- POLR2J (RNA polymerase II subunit J)
- EIF3M (eukaryotic translation initiation factor 3 subunit M)
- CTNNB1 (catenin beta 1)
- EIF3A (eukaryotic translation initiation factor 3 subunit A)
